Transcription factor: ZNF765 (zinc finger protein 765)
Species: Homo sapiens
Database: ChEA3 tissue library, lung
Content: genes co-expressed with the factor in samples of this tissue

Co-expressed genes (300):
POU5F2, RAD51D, ZNF426, ADCY2, ZNF766, MCF2L2, ZNF713, SFXN2, ZNF788P, CYB5R5, RP11-307A17.2, ACOT11, NANOG, ZNF562, MYLK3, HINFP, KCNB1, CCDC122, KCNV1, OPRM1, PDE6A, EYS, ZNF519, ABRAXAS1, NIBAN3,
MED9, ZNF382, PCDHA4, ZNF891, RP11-153M7.3, SLC35E3, MGAT4C, L2HGDH, INO80C, TRIM73, FRRS1L, ASB3, HTN1, RP11-308D16.2, HERC2P5, HERC2P8, RP11-10O17.1, C12orf60, CFAP92, FLG2, TBC1D32, RDH16, TSSC2, GADL1, MTRFR,
UNC80, GNRHR2, ZNF670-ZNF695, FAM221A, LRRTM4, PGM5P2, CA5A, RPS6KA5, OPHN1, AL023806.1, C4orf36, WTIP, RP11-169L17.3, ALG11, ZNF471, CCT6B, ACSM2A, ZKSCAN3, ZNF793, POTEC, CRYBB2P1, TMEM212, LDHAL6CP, MYO15A, TMEM182,
EFCAB3, RPP14, ZNF829, CCDC125, C15orf40, DPY19L2P2, KIAA2012, CYSLTR1, ZC3H11D, GSG1, SULT1B1, FAM228B, FAM47E, PUS7L, ZNF506, GLIPR1L2, MROH7, ANKRD20A3P, IGFL4, ERVW-1, RP1-76C18.1, ZSCAN30, HLA-L, CFAP69, APOL4,
GYG2P1, CCDC169, ZNF493, KPNA5, XKR9, PLEKHD1, PKD1L2, AC008072.1, CECR7, SHC4, SLC22A25, UTS2B, RP11-536C10.3, ADAMTSL3, OR4A14P, KIAA1328, TMEM45A, C4BPB, ATP9B, BLOC1S6, NXNL2, CYB5R4, RP11-646I6.3, MIPOL1, MAB21L3,
ATP10B, ZNF445, TPH2, HELB, TBC1D8B, GALR1, ORC4, CCDC144A, WDPCP, RP11-74M13.4, SRD5A1, UGT8, ZNF480, FSIP2, REXO1L1P, RP5-1000K24.2, DYNAP, PARP15, SCAND2P, SLC27A5, AP002962.1, ASPA, USP33, FAM241A, KIR3DX1,
RGMA, RP11-402K9.1, TCTN1, FTO, NEGR1, EPPIN, RASEF, RP11-586D19.1, FBXO15, CCDC90B, CLN5, CCDC30, PPIP5K2, METTL21A, ZNF383, CAPS2, INTU, STK33, ZNF8, FRK, TCAF2, CES3, GPR155, RP11-192H23.4, HTRA4,
CYP46A1, MTO1, FGF13, RP11-526A4.1, LINC02898, ZNF850, SLCO1A2, SERPINA10, CFAP54, RP1L1, MYORG, RP11-47I22.4, TRPM3, LCLAT1, AC008565.1, KLHL33, ZNF280D, ANKLE1, ANKRD20A8P, NEDD4, SLC38A9, CT476828.20, GTF2IP13, SCART1, PACRGL,
ZNF675, SPINK9, ABCC9, REDIC1, TPTE2P2, BBS5, ADH4, NOPCHAP1, NOS1, ODF2L, RP11-9J18.1, AC008132.13, CYP3A5, CT476828.21, CT476828.5, SPTLC3, XKR4, SKINT1L, HTN3, RP5-1063M23.3, ZNF844, TECRL, CHP2, CROCCP3, C2CD3,
ZNF37BP, TEX9, MORC4, SPATA6L, SPP2, STK3, TTC7B, B4GALNT2, ASTN2, LRTM3, CDH8, FOXD4L5, LIPG, DUX4L19, PATE4, HERC2P4, A1BG, OPRD1, MYOM3, EPB41L4A, GRIN2B, ADAM32, CHST12, DUX4L26, ZNF780A,
TYRO3, DNM1P51, METTL8, RPAP2, REV3L, SLC22A20P, RILPL1, RBM28, ABCA9, ACSM2B, ZNF665, SHISA9, FERRY3, LRRC57, PDE12, PIGL, ZNF273, HHLA1, TBC1D29P, EFCAB6, RP11-153I24.5, ZNF556, DNTTIP2, ZNF773, ACBD7,
FAM153B, SSBP2, RP11-749H20.3, GOSR1, RGSL1, CYP27C1, SLC2A5, TAF8, AC009299.4, AKR1B15, TOGARAM2, CACNB4, ZNF705G, RILPL2, IGHVII-30-43, PGBD2, CHRNA7, ABHD12B, RP11-432M8.5, TMEM192, RPL3L, KIF6, NME7, ANKRD30BP2, HSD17B2
